Organism: Homo sapiens
Source: ChEA3, Enrichr query co-occurrence library
Content: the 300 genes that most often appear with the factor in gene lists submitted for enrichment analysis

Co-occurring genes (297):
EGR1, ZNF223, ZNF234, ZNF222, ZNF224, ZNF45, ZNF221, ZNF404, RNF141, ZNF227, ZNF226, ZNF615, SERPINB8, ZNF284, NCOA3, ZNF419, ZNF570, BHLHE40, ZNF331, ZNF112, ZNF606, PXDN, ZNF345, ZNF528, SMIM29,
FGFR1, ZNF235, HOOK2, ZNF180, ZNF43, ZNF285, POLR1G, ZNF382, CXCL10, ZNF260, EFNA2, CADPS2, ZNF329, ZNF283, ZNF461, ID3, AURKB, FOS, ZNF350, ZNF426, ZNF470, ZNF567, PDPK1, HOOK1, PKN1,
ZNF585B, THBS1, ZNF83, PRKCSH, ZFP82, ZNF420, ZNF573, ZNF134, POPDC1, FEM1C, DPYSL2, ZNF256, LRIG1, ZNF571, ZNF233, RGS2, ZFP28, ZNF229, ZNF544, LCOR, ZNF480, ZNF253, ZNF613, ZNF117, JUN,
ZNF254, FN1, VCAN, ZNF549, ZNF568, ZNF529, NR4A2, ZNF790, ZSCAN18, ZNF160, ZNF701, ZNF84, PLAUR, DUSP6, CXCL8, ZNF416, ZNF268, ZNF320, POLR1B, ZNF140, ZNF616, ZNF577, ZNF493, IFI44L, ZNF417,
ZNF850, COLEC11, ZNF30, CD44, ZFP30, ZNF585A, ZNF880, PTP4A3, IL32, ZNF300, ZNF141, ZNF813, ZNF506, ZNF829, ZNF649, ZNF468, ZNF780B, ZNF211, ZNF28, PLPPR3, CDH19, IFIT3, ZNF681, XK, LGALS12,
IER3, ZNF85, IFI44, ZNF302, ZNF607, ZNF415, ATF3, SOX4, PMAIP1, ZNF10, ZNF304, ZNF773, AUTS2, GADD45A, ZNF772, SLC7A11, VSIG2, PCDHGA5, PDE4D, ZSCAN12, ZNF175, ZNF239, ZNF432, ZNF441, ZNF136,
ZNF600, FZD9, PCDHB16, ZNF700, BIRC3, ZNF502, ARHGAP42, GPNMB, CHD6, KCNMB3, CPA4, MELTF, PARP12, SRCAP, DUSP5, ZNF614, CTDSP2, PPP1R15A, HECA, TXNIP, ATXN1, CELSR1, ZNF551, ZNF75A, FOSB,
ZNF548, ZNF347, PDE4B, DHX8, BCL6, ABCB1, PDLIM1, ZNF566, ZNF780A, ZNF875, ZNF749, ZFP37, DLEC1, GNPDA1, H2AC6, CYP1B1, ZNF793, ZNF682, GDF15, CCN2, PIGU, SKIL, ISG15, SGK1, IFIT1,
ZNF274, ZNF181, SGK3, CCN1, DMTF1, EGR3, ITM2C, AHNAK, CYP21A2, EPHA4, FMO4, FAT4, SLC38A1, TGIF1, ZNF675, VAV3, LPAR1, SMAD3, DMD, CDC42EP3, TCF7L2, ZNF14, ZNF569, IFI6, PODXL,
PLK2, IL7R, SELENOP, ZNF583, ZNF33B, BCL3, GADD45B, TRAF3, KLF4, TGFBR3, PGF, H2BC12, ROBO1, CEBPD, ZNF91, ZNF595, DNPEP, NIBAN1, GNAI1, ZNF35, CITED2, ARHGEF3, ZNF184, ZNF737, DEPP1,
ZNF440, ZNF527, CYBRD1, NRP1, ARID5B, PMEL, C3, NEDD4L, JUNB, KLF7, CHAC1, ID1, LOXL2, DDOST, SKAP2, GSTA4, SLC16A7, OSER1, AHR, SSBP2, ARRDC3, SATB1, ZNF816, HHAT, MRTFA,
AURKA, KMT2C, FLT1, BRCA2, NFE2L3, NR3C2, HYAL1, TNFAIP3, SOCS2, ERO1B, GRAMD2B, ZNF543, ZNF362, ZNF93, ZNF550, HERC6, MT1X, ZNF443, STAT1, RGS16, IFIH1, GBP3

Transcription factor: ZNF155 (zinc finger protein 155)
